Organism: Homo sapiens
Source: Harmonizome dataset DisGeNET Gene-Disease Associations
Set type: disease
Association: gene-disease associations curated from genetic association studies
Measurement: genetic association by data aggregation from genome-wide association and other genetic association studies

Genes (10):
- CDKN2A (cyclin dependent kinase inhibitor 2A)
- CEACAM5 (CEA cell adhesion molecule 5)
- EGFR (epidermal growth factor receptor)
- HRAS (HRas proto-oncogene, GTPase)
- MAML2 (mastermind like transcriptional coactivator 2)
- NUTM1 (NUT midline carcinoma family member 1)
- PCNA (proliferating cell nuclear antigen)
- PROM1 (prominin 1)
- TP53 (tumor protein p53)
- YAP1 (Yes1 associated transcriptional regulator)

Gene set: Eccrine Porocarcinoma
Link: https://www.disgenet.org/browser/0/1/0/C1266065
